Organism: Caenorhabditis elegans
Source: WormEnrichr library PPI Hubs BioGRID 2018
Set type: interaction partners of the named gene

Genes (33):
Y38F1A.8, pqe-1, cyp-14A2, top-2, ztf-7, T04F8.8, apl-1, K09C6.2, glb-17, srt-42, gst-41, R11F4.1, C32D5.12, lin-40, grl-5, math-39, glb-14, C35E7.5, F53F4.12, cin-4, C08G9.2, lbp-1, fcd-2, elo-2, twk-39,
UBE2D3, ttyh-1, daf-16, msp-113, srj-14, edg-1, M03B6.3, inx-14

Gene list: rnf-113
